cytoplasmic translational initiation
Homo sapiens, Harmonizome dataset GO Biological Process Annotations 2023

The process preceding formation of the peptide bond between the first two amino acids of a protein in the cytoplasm. This includes the formation of a complex of the ribosome, mRNA, and an initiation complex that contains the first aminoacyl-tRNA. (Gene Ontology, GO_0002183)

Link: http://amigo.geneontology.org/amigo/term/GO_0002183
Set type: biological process
Association: gene-biological process associations from curated gene annotations
Measurement: association by literature curation

Genes (31):
- DENR (density regulated re-initiation and release factor)
- DHX29 (DExH-box helicase 29)
- EIF2B3 (eukaryotic translation initiation factor 2B subunit gamma)
- EIF2D (eukaryotic translation initiation factor 2D)
- EIF2S2 (eukaryotic translation initiation factor 2 subunit beta)
- EIF2S3 (eukaryotic translation initiation factor 2 subunit gamma)
- EIF2S3B (eukaryotic translation initiation factor 2 subunit gamma B)
- EIF3B (eukaryotic translation initiation factor 3 subunit B)
- EIF3C (eukaryotic translation initiation factor 3 subunit C)
- EIF3D (eukaryotic translation initiation factor 3 subunit D)
- EIF3E (eukaryotic translation initiation factor 3 subunit E)
- EIF3F (eukaryotic translation initiation factor 3 subunit F)
- EIF3G (eukaryotic translation initiation factor 3 subunit G)
- EIF3H (eukaryotic translation initiation factor 3 subunit H)
- EIF3I (eukaryotic translation initiation factor 3 subunit I)
- EIF3J (eukaryotic translation initiation factor 3 subunit J)
- EIF3K (eukaryotic translation initiation factor 3 subunit K)
- EIF3L (eukaryotic translation initiation factor 3 subunit L)
- EIF3M (eukaryotic translation initiation factor 3 subunit M)
- EIF4A1 (eukaryotic translation initiation factor 4A1)
- EIF4A2 (eukaryotic translation initiation factor 4A2)
- EIF4G1 (eukaryotic translation initiation factor 4 gamma 1)
- EIF5 (eukaryotic translation initiation factor 5)
- EIF6 (eukaryotic translation initiation factor 6)
- MCTS1 (MCTS1 re-initiation and release factor)
- MCTS2 (MCTS family member 2)
- MIF4GD (MIF4G domain containing)
- NCBP1 (nuclear cap binding protein subunit 1)
- NCBP2 (nuclear cap binding protein subunit 2)
- RBM4 (RNA binding motif protein 4)
- SLBP (stem-loop histone mRNA binding protein)
